# ZNF697 (zinc finger protein 697)

Organism: Homo sapiens
Source: ChEA3 tissue library, upper GI
Content: genes co-expressed with the factor in samples of this tissue

Co-expressed genes (300):
RP11-57G10.1, RP11-568J23.1, RP11-214O14.1, RP1-145M24.1, ATP6V0E1P2, RP11-536C10.20, RP5-901A4.4, RP11-215D10.1, EIF1P5, COX4I1P1, TUBBP6, RPL19P13, DUTP1, RP11-29H23.7, SLC7A5P1, RPSAP70, RP11-213G2.5, AC138645.2, RPS3AP4, CTD-2184D3.1, PIWIL3, VLDLR, ZNF75D, PITX3, MRPL53P1,
RP11-304F15.5, CTD-3141N22.1, RPSAP44, RP11-63K6.4, RP11-342F17.1, RP11-227H15.7, RP1-161C16.1, CTA-215D11.4, RP11-692M12.5, RP11-392O18.2, PRELID3A, EEF1GP7, RP11-178L8.4, AC092638.1, UBAP1L, TBC1D20, SPESP1, MYL5, HMGB3P27, CSNK1A1P1, MYNN, RP11-356M20.1, RP11-317B17.3, HCN3, AC092641.2,
RP11-221H10.2, EEF1DP1, PMCH, AREL1, GRID2IP, RPL6P7, RPL21P65, GMPSP1, TBX21, RP11-333E13.2, DOCK10, RP11-124D2.1, RP3-375P9.2, AC108463.2, AL121578.7, TMTC4, ZNF528, SPATA9, RPL5P32, IGLON5, PABPC1P7, PMP22, ITGAD, FST, DNAJC19P1,
RP11-820I16.2, FBN3, AC073069.2, MTNAP1, RPL7AP8, PAPOLB, CHORDC2P, RP11-1281K21.1, C19orf38, PABPC1P8, RP11-241F15.7, PTCH1, HMGB1P17, EPHA6, GIT2, BMI1, KNOP1P4, ST3GAL3, VASH2, PEX10, ARAP3, C22orf46P, ZPR1P1, RPL21P107, RPS26P6,
NFATC4, IL1RAP, MARK2P4, RPS5P7, FRMPD3, BCLAF1, GSKIP, TSN, ZNF195, RP11-411B10.4, TRMT44, NTMT1, GSE1, HPCAL4, RP11-1094M14.1, RP11-163G10.2, CTD-2290C23.1, RPL24, TCF4, PTMAP1, TPT1P4, GSTM2, COL16A1, FPR2, ZNF623,
RPL31P35, MSS51, YBX1P10, ECEL1P2, TCP11L1, OFD1P6Y, RP1-181J22.1, CRAMP1, HOXB3, NOL4L, HDAC2, PHOX2B, DYNC1I2, RPS15AP12, DCTN4, ABCD4, NXNL1, SULT2A1, OSBPL10, CHRNA1, PLAA, KCNJ14, LIPT2, ACOXL, HMGB1P21,
RPL9P18, ABRA, HMGB3P4, BRAFP1, GS1-184P14.2, RPL31P63, EEF1GP5, RPL9P25, CLASP2, PABPC1L, COX11, AD000091.3, MRPS24, COX6B1P4, LRRC4C, RP1-130G2.1, RBIS, CCDC82, METTL23, EEF1A1P4, RPL5P10, RP1-159A19.3, RNF150, ERCC3, SETP9,
KCNK12, UXS1, MMAA, MEIS1, BTRC, TMEM158, CMTM2, SIAH1, ELAVL3, RPL7P26, PLEKHH2, C1orf56, ANKRD50, SUSD3, SPMIP11, DACT1, RPL21P132, TFG, TMEM128, RETREG2, VPS28, SRSF10P1, RPS3AP49, CHRFAM7A, ZMIZ1,
TRIAP1, GSTA4, ASCL1, HNRNPA1P16, AC008072.1, LIN9, DRAP1, FMO6P, CD81, PDE4B, RP11-329N22.2, TCP1, ZNF630, SMG8, SEC14L1P1, RPLP2, STAM, HMGN2P17, ENO2, TIA1, GPC6, NR2F1, ADAM5, NSD3, RPL21P3,
RAB4B, CTD-2086L14.1, RP1-101G11.2, TRIR, METTL14, RP11-393I2.2, RP4-764D2.1, RP1-303A1.1, TMEM186, NEFH, RPL5P30, ABCG2, TLX3, CHRNA3, ARHGEF7, LDAH, BIN1, HABP4, RP11-841C19.1, GLCCI1, RPL15, ALG1L13P, NCF4, SULT4A1, CALCB,
DCTN6, ANTKMT, POLR1B, EDA, NSMCE3, RPS26P13, KANK4, CTC-484M2.1, PSIP1, NECAB1, YIF1A, PPM1E, NUDT11, OLFM1, PIWIL2, DHRSX, ZFPL1, PTBP2, CCN6, TMEM201, RP11-382A20.3, PABIR1, AC130464.1, U40455.1, AC005189.6,
VEZT, IL17RB, MKRN9P, RPS11P5, ASB7, MTMR9, FNBP1L, ZNF536, ADAT3, RAB2A, RPL41, RPS4XP4, XKR6, MACROD1, CTD-2073O6.1, RP11-267M23.6, ZC3HC1, LRRC49, LRRN1, CCDC73, ADAMTS7P4, TBX22, ANGPTL3, CPNE5, ZBTB24
